GO term: snoRNA binding
Species: Rattus norvegicus
Database: Gene Ontology annotations
Description: Binding to a small nucleolar RNA.
Identifier: GO:0030515
Parent terms: is a RNA binding
Child terms with annotated genes: U3 snoRNA binding (11); box C/D sno(s)RNA binding (3); box H/ACA snoRNA binding (5)
Aspect: molecular function
Evidence codes: IBA biological aspect of ancestor; IEA electronic annotation; ISO sequence orthology; ISS sequence or structural similarity

Genes annotated directly (12):
- Nudt7 (nudix hydrolase 7): enables, ISO
- Nudt1 (nudix hydrolase 1): enables, ISS; ISO
- Sde2 (spliceosome associated SDE2): enables, ISS; IBA; ISO
- Nudt5 (nudix hydrolase 5): enables, ISS; ISO
- Snu13 (small nuclear ribonucleoprotein 13): contributes to, ISO
- Nop56 (NOP56 ribonucleoprotein): enables, IEA; IBA; ISO
- Nudt4 (nudix hydrolase 4): enables, ISS; ISO
- Ddx21 (DExD-box helicase 21): enables, ISS; IEA; ISO
- Nudt16 (nudix hydrolase 16): enables, IBA; ISO
- Nop58 (NOP58 ribonucleoprotein): enables, IEA; IBA; ISO
- Nudt16l1 (nudix hydrolase 16 like 1): enables, IBA; IEA; ISO
- Nufip1 (nuclear FMR1 interacting protein 1): contributes to, IEA; ISO

Genes annotated directly: enables, IEA (4):
- Nop10l1 (NOP10 ribonucleoprotein like 1)
- Utp6 (UTP6 small subunit processome component)
- Nop10 (NOP10 ribonucleoprotein)
- Nop10l2 (NOP10 ribonucleoprotein like 2)

Genes annotated directly: enables, IBA (5):
- Bysl (bystin-like)
- Heatr1 (HEAT repeat containing 1)
- Imp4 (IMP U3 small nucleolar ribonucleoprotein 4)
- Nudt16l2 (nudix hydrolase 16 like 2)
- Wdr3 (WD repeat domain 3)

Further genes annotated to more specific terms (13):
- Prkdc (protein kinase, DNA-activated, catalytic subunit)
- Pdcd11 (programmed cell death 11)
- Nolc1 (nucleolar and coiled-body phosphoprotein 1)
- Dkc1 (dyskerin pseudouridine synthase 1)
- Gar1 (GAR1 ribonucleoprotein)
- Snu13l1 (small nuclear ribonucleoprotein 13 like 1)
- Utp25 (UTP25 small subunit processome component)
- Nhp2 (NHP2 ribonucleoprotein)
- Dhx37 (DEAH-box helicase 37)
- Xrcc5 (X-ray repair cross complementing 5)
- Tbl3 (transducin (beta)-like 3)
- Rrp9 (ribosomal RNA processing 9, U3 small nucleolar RNA binding protein)
- Isg20 (interferon stimulated exonuclease gene 20)
